Organism: Mus musculus
Source: miEAA, GO Annotations indirect mature

microRNAs (1):
mmu-let-7b-5p

microRNA set: protein C-terminal methylesterase activity (GO:0051722)
